Organism: Saccharomyces cerevisiae S288C
Source: Gene Ontology annotations
Aspect: biological process
Evidence codes: NAS non-traceable author statement

Genes annotated directly (4):
- SEC20 (Sec20p): involved in, NAS PMID:9214619
- SEC22 (SNAP receptor SEC22): involved in, NAS PMID:9214619
- UFE1 (Ufe1p): involved in, NAS PMID:9214619
- USE1 (SNAP receptor USE1): involved in, NAS PMID:9214619

Complexes and other annotated entities (1):
- Endoplasmic reticulum snare complex UFE1-USE1-SEC20-SEC22: involved in, NAS PMID:9214619

GO term: vesicle fusion with endoplasmic reticulum
The joining of the lipid bilayer membrane around a vesicle to the lipid bilayer membrane around the endoplasmic reticulum.
Identifier: GO:0048279
Synonyms: vesicle fusion with ER
Parent terms: is a vesicle fusion; is a endoplasmic reticulum organization
